Organism: Homo sapiens
Source: Probes & Drugs

Targets (11):
- MAPT (microtubule associated protein tau): biochemical pActivity 4.6
- RECQL (RecQ like helicase): biochemical pActivity 5.8
- FFP: biochemical pActivity 4.25
- KDM4E (lysine demethylase 4E): biochemical pActivity 5.2
- MCL1 (MCL1 apoptosis regulator, BCL2 family member): biochemical pActivity 5.52
- IAP: biochemical pActivity 4.61
- BLM (BLM RecQ like helicase): biochemical pActivity 5.4
- TGR: biochemical pActivity 4.25
- FBXO3 (F-box protein 3): biochemical pActivity 4.8
- GAA (alpha glucosidase): biochemical pActivity 4.95
- POLB (DNA polymerase beta): biochemical pActivity 6.4

Compound: PD200042
